# congenital heart defects, multiple types, 7

Organism: Homo sapiens
Source: GenCC gene-disease validity submissions

Genes (1):
- FLT4 (fms related receptor tyrosine kinase 4): definitive (autosomal dominant, ClinGen) PMID:7724599 PMID:8245783; strong (autosomal dominant, Labcorp Genetics (formerly Invitae)) PMID:28991257 PMID:30582441; strong (autosomal dominant, G2P) PMID:33067626; strong (autosomal dominant, PanelApp Australia) PMID:30232381

Identifier: MONDO:0032913
